microRNA set: UPF3B
Species: Homo sapiens
Database: miEAA, miRTarBase mature

microRNAs (1):
hsa-miR-26b-5p
